# sorbitol-6-phosphatase activity

Organism: Schizosaccharomyces pombe
Source: Gene Ontology annotations
Aspect: molecular function
Evidence codes: IBA biological aspect of ancestor; IEA electronic annotation; ISS sequence or structural similarity

Catalysis of the reaction: D-glucitol 6-phosphate + H2O = D-glucitol + phosphate.

Genes annotated directly (1):
- ptf1 (phosphoric monoester hydrolase): enables, IEA; ISS; IBA

Identifier: GO:0050286
Parent terms: is a phosphatase activity
